Gene set: BRD2
Species: Homo sapiens
Database: Harmonizome dataset Pathway Commons Protein-Protein Interactions
Description: bromodomain containing 2. This gene encodes a transcriptional regulator that belongs to the BET (bromodomains and extra terminal domain) family of proteins. This protein associates with transcription complexes and with acetylated chromatin during mitosis, and it selectively binds to the acetylated lysine-12 residue of histone H4 via its two bromodomains. The gene maps to the major histocompatability complex (MHC) class II region on chromosome 6p21.3, but sequence comparison suggests that the protein is not involved in the immune response. This gene has been implicated in juvenile myoclonic epilepsy, a common form of epilepsy that becomes apparent in adolescence. Multiple alternatively spliced variants have been described for this gene. [provided by RefSeq, Dec 2010] (NCBI Entrez Gene Database, 6046)
Link: http://www.ncbi.nlm.nih.gov/gene/6046
Set type: interacting protein
Association: protein-protein associations from low-throughput or high-throughput protein-protein interaction data
Measurement: association by data aggregation

Genes (568):
CSNK2B, YLPM1, NAT10, RAD18, BCR, RANGAP1, NKAPD1, GPS2, PSMD2, DDX6, GPATCH2, SNX12, UNC45A, ARID1A, ARGLU1, RXRB, DTYMK, NUF2, TRIP13, VPS36, E2F1, NONO, HLTF, SPTAN1, GMPS,
SNRPD3, ABCF1, HNRNPM, CDC20, TUBG1, BRD7, ROCK2, SRSF7, RCOR1, MPP2, NCOR1, YEATS4, FBRSL1, USO1, MSH6, RTCB, HNRNPA2B1, CTNND1, GNB3, ANLN, SHC1, SRRM1, CHD8, FBRS, AUTS2,
DDX42, CPSF2, EIF4A2, THAP1, MRE11, CDC73, GTF2I, TUBA1C, RNF32-DT, RIF1, DYNC1LI2, EHMT1, DDX17, DDX19B, HADHA, YWHAE, DCAF7, EHD4, MED16, CDC5L, SNRPA, PFKM, BCAS2, WDR33, KPNA2,
USP39, SPEN, PRPF6, TRRAP, MAP7, EXOC2, TRAP1, POLR1C, EXOC4, EXOC5, ILF2, PTBP3, PRP4K, H4C6, RBBP4, LENG9, DDB1, ARHGEF2, CCT7, SMN2, RPL24, RPS13, KIF2C, GOLGB1, UPF2,
BUB1B, CCNB1, CWC15, NCAPD2, TRIM21, HSPD1, SF3B3, RPS6KB2, BTAF1, ETV6, HSP90AB1, RBBP7, HSP90AA1, DNAJA1, SNRPE, NRG1, SNAPC4, HSPA8, GATAD2A, UBN1, ZC3H18, SCRIB, EIF2S3, TLN2, LMNA,
RING1, MYO15B, PFKP, HNRNPH1, INTS6, DDX3X, PCGF5, DNM2, AKAP8, TNPO1, MAGEE2, EXOSC10, ARCN1, ARHGEF1, SUPT16H, MTA2, PIP4K2B, MARK2, SMC2, COIL, EPPK1, CNOT10, AURKB, PDLIM7, NCAPH,
RANBP2, MAD1L1, PARVA, SNRNP40, PSMC2, RBM4, COPS5, EPB41L3, CDK8, SRP68, PLEC, RFC5, THRAP3, STAB1, DYNC1LI1, MTREX, TWF1, SRP54, PPM1D, USP10, SNX2, HDLBP, MVP, ZNF638, EEF1A1,
MYH9, TPX2, HDAC2, POLR2A, TNFAIP2, LIMS1, SEC24C, PSMD13, TAF15, PIP4K2C, PARVB, NUP155, SRSF1, FERMT1, NFKB2, SNRNP200, CSNK2A2, TUBB, ARK2N, ETF1, BUB1, PPP1CA, XRN2, SMARCD1, RACGAP1,
IPO7, NRP1, DIDO1, NPM1, ZNF687, SFI1, PICALM, LRRC1, AP1B1, RFC3, PRMT1, SDC2, H2BC21, INTS1, EIF3B, CCT8, SFPQ, ENAH, MSH2, MAP2K4, MTA3, SART1, DDX41, XPO5, CAPG,
CHD1L, RUNX3, SNRPD1, BCLAF1, HSPB1, BUB3, VPS51, KIF21A, LAS1L, UBA5, SRP72, BZW1, NUP93, CNOT12, EIF5B, HAUS7, NDC80, SENP3, HUWE1, H2BC26, CHEK1, TARDBP, PNN, SEPTIN9, HNRNPF,
SF3A3, PSMD12, PLRG1, HSPA5, ACTB, SMARCC1, PCBP1, PSMC3, HELLS, SHROOM3, RPL22, E2F2, DDX39B, RPL13, SMC4, HNRNPU, INTS3, SQSTM1, SIN3A, TPR, EDC4, RBBP5, PELO, PUM1, PCNT,
UPF1, DYNC1H1, TERF2, RBM39, PIP4K2A, UBE2N, TUBB4B, EPS8L2, U2AF1, DEK, SNW1, RAD50, ANAPC1, TUBGCP3, HDAC1, NELFB, PHGDH, FANCD2, TIAL1, PRRC2C, GCN1, TLN1, MED4, TAF5L, UBC,
GTPBP1, CSNK2A1, GSDME, PRKDC, NF1, CSE1L, KHDRBS1, UBE2S, POLD1, SAP30BP, IQGAP1, NKAP, CDKN2AIP, STAG2, KANSL1, UBL4A, LRRC40, ABCF3, ADNP, FAF1, DEPDC7, PTBP1, ACTL6A, EXOC7, SMCHD1,
MED12, COPB1, RALY, HNRNPC, CSTF3, STAT3, ERCC6L, TRUB1, PAK4, RFX1, WDR5, ERCC1, TRIM28, RPL31, AFG2A, HIRIP3, RUVBL2, TUBGCP2, HSPA12A, PSMD11, VIM, ELAVL1, CCDC59, RBM17, NOLC1,
SRSF4, SNRNP70, SMARCAD1, TCOF1, IPO5, ELF2, FEN1, U2AF2, PRPF19, GULP1, ORC2, KIF11, SETX, PSMC1, HAGHL, MATR3, HSPA6, EIF2D, NUDC, RFC4, EIF4A3, ANAPC2, PSMC5, VPS33B, PTBP2,
KPNB1, NIPBL, TBP, CDC16, TUBGCP4, SREK1, EIF2B4, BAZ1A, EFTUD2, CCT5, RUVBL1, DDX47, CKAP5, EWSR1, PCBP2, PPP2R1A, TMPO, RAVER1, TCP1, GEMIN4, SYMPK, CCT4, RYBP, FUS, ACTR2,
GTPBP4, CCNL2, SPTBN1, UBE2M, ANXA11, RNF111, NACC1, PARP1, DOCK8, GPC4, KNL1, ECT2, NUP107, CNOT1, COPA, CDC23, MACF1, RNF130, GTF3C5, DIAPH1, CCT2, PSMC4, RBMX, KMT2A, CAPZA1,
YAF2, EIF4G2, CNOT3, COPG1, PLK1, NBN, ITPK1, SCAF8, EIF4A1, PKN2, ZC3HC1, VPS33A, BRD8, SMARCE1, RBM7, CTNNA1, CPSF7, NSUN5, HBS1L, PCGF3, POLR3D, SCYL2, PSMD3, BRD4, EIF3G,
GEMIN6, MDN1, CCT3, KDM1A, WDR18, INTS8, PSMC6, DOCK5, SF3B1, RPLP0, DDX5, FANCI, CLINT1, U2SURP, CCT6A, RNF17, DMAP1, EFCAB14, KIF4A, TBL1XR1, EIF3I, DCTN2, PSMD1, MELK, TRMT1L,
SMARCB1, NUDT21, CPSF3, FASN, USP24, CDK11A, HIC2, DRG1, NIBAN2, POLR3E, SAP18, IPO9, LMO7, RFC2, SSUH2, ERAL1, STK24, NRF1, CLASP1, DDX39A, CCNL1, SMC1A, MED12L, ORC3, COPB2,
UCHL5, CHERP, SMARCA5, PRCC, AR, DSP, EIF3J, HIRA, SMC3, PSTPIP2, SF3B2, MED1, CARD10, BRD3, HADHB, SNRPA1, SUGT1, PRPF3, ANAPC7, SF3A1, GAPDH, SMARCC2, CDK11B, NSF, RBM45,
RFX5, SEH1L, DDX19A, HSP90B1, TSG101, EHD1, SEC23A, CUL1, TMOD3, CDC27, HIP1R, RNF2, SF3A2, OXSR1, FHOD1, COPG2, MAP2K7, ZBTB7C, ELP1, ARFIP1, MYBBP1A, EP300, TUBA4A, LRWD1, UMPS,
PPFIA1, RRP1B, CDK9, RPS6KA4, GTF3C2, WRNIP1, TAF1, ACTR1A, HNRNPK, BID, AHNAK, DNM1L, SUMO1, GNAS, SDAD1, ANXA7, PRPF8, TANC2
